Organism: Homo sapiens
Source: miEAA, GO Annotations indirect mature

microRNAs (58):
hsa-let-7a-5p, hsa-let-7b-5p, hsa-let-7c-5p, hsa-let-7d-5p, hsa-let-7e-5p, hsa-let-7f-5p, hsa-let-7g-5p, hsa-let-7i-5p, hsa-miR-1-3p, hsa-miR-1236-3p, hsa-miR-124-3p, hsa-miR-1266-3p, hsa-miR-127-5p, hsa-miR-1304-5p, hsa-miR-150-5p, hsa-miR-155-5p, hsa-miR-181a-5p, hsa-miR-186-5p, hsa-miR-197-3p, hsa-miR-19a-3p, hsa-miR-19b-3p, hsa-miR-202-3p, hsa-miR-3074-5p, hsa-miR-31-3p, hsa-miR-3119,
hsa-miR-3121-5p, hsa-miR-3130-3p, hsa-miR-3613-3p, hsa-miR-3658, hsa-miR-367-5p, hsa-miR-3678-5p, hsa-miR-375-3p, hsa-miR-3928-5p, hsa-miR-4264, hsa-miR-4307, hsa-miR-4458, hsa-miR-4464, hsa-miR-4500, hsa-miR-4704-3p, hsa-miR-4717-5p, hsa-miR-4753-3p, hsa-miR-4753-5p, hsa-miR-4768-5p, hsa-miR-4793-3p, hsa-miR-4797-3p, hsa-miR-501-5p, hsa-miR-548c-3p, hsa-miR-549a-3p, hsa-miR-6515-3p, hsa-miR-6516-3p,
hsa-miR-6768-3p, hsa-miR-6806-3p, hsa-miR-6809-3p, hsa-miR-6833-3p, hsa-miR-7152-5p, hsa-miR-892b, hsa-miR-942-5p, hsa-miR-98-5p

microRNA set: adiponectin binding (GO:0055100)
